microRNA set: NOP10
Species: Homo sapiens
Database: miEAA, miRTarBase mature

microRNAs (3):
hsa-miR-151a-5p hsa-miR-26b-5p hsa-miR-16-5p
